mmu-miR-3082-5p
Mus musculus, DIANA-TarBase v9

Targets supported by HITS-CLIP (52):
Clk4 Ncor1 Exo1 Clcf1 Med13 Ppp4c Slc20a1 Erhrt-ps Smc4 Col17a1 Cdkal1 Plcxd2 Zfp280b Gm45928 Phf6 Marchf6 Per2 Nfia Ago2 Cpne3 Smg1 Wsb1 Clic1 Dusp4 Mapk6
Dcp2 Smarcc1 Yju2b Fam199x Vangl1 Med25 Cdkn1b Trmt10c Crk Ddb1 Il2ra Gsn Ddx39a Usp9x Stx6 Zfp292 Ggnbp2 Srpk1 Abtb2 Tent5a Dnmt1 Arf1 Kmt2d Slc52a2 Mdh1
Kplce Nudt4
